Disease: X-linked deafness 7
Species: Homo sapiens
Database: Rat Genome Database disease ontology annotations
Description: An X-linked nonsyndromic deafness characterized by congenital, bilateral, mixed or conductive hearing loss and other ear anomalies that has material basis in homozygous or hemizygous mutation in the GPRASP2 gene on chromosome Xq22.1.
Identifier: DOID:0111738
Synonyms: DFNX7; GPRASP2-RELATED CONDITION; X-linked external auditory canal atresia-dilated internal auditory canal-facial dysmorphism syndrome
Parent terms: is a X-linked nonsyndromic deafness
Evidence codes: IAGP association of genotype and phenotype

Genes annotated directly (1):
- GPRASP2 (G protein-coupled receptor associated sorting protein 2): IAGP from OMIM
